Organism: Caenorhabditis elegans
Source: WormEnrichr library GO Biological Process AutoRIF
Set type: genes linked to the term through PubMed papers that mention both

Genes (11):
lin-23 cul-1 acbp-1 F46C5.9 cdc-25.1 rbg-3 skn-1 skp-1 maa-1 wdr-23 nlg-1

Gene list: negative regulation of multicellular organismal process (GO:0051241)
